Disease: Pancreatic Intraductal Papillary Mucinous Neoplasm
Species: Homo sapiens
Database: DisGeNET, all sources
UMLS: C4511687
Class: Neoplastic Process

Score 0.1 to 0.3 (2):
GNAS, KRAS

Score below 0.1, mostly text-mined (82):
- MUC1 (mucin 1, cell surface associated)
- PIK3CA (phosphatidylinositol-4,5-bisphosphate 3-kinase catalytic subunit alpha)
- BRAF (B-Raf proto-oncogene, serine/threonine kinase)
- CDX2 (caudal type homeobox 2)
- EGFR (epidermal growth factor receptor)
- SMAD4 (SMAD family member 4)
- RNF43 (ring finger protein 43)
- AKT1 (AKT serine/threonine kinase 1)
- BRCA1 (BRCA1 DNA repair associated)
- EZH2 (enhancer of zeste 2 polycomb repressive complex 2 subunit)
- MSH2 (mutS homolog 2)
- MUC5AC (mucin 5AC, oligomeric mucus/gel-forming)
- MUC6 (mucin 6, oligomeric mucus/gel-forming (gene/pseudogene))
- ZEB1 (zinc finger E-box binding homeobox 1)
- TP53 (tumor protein p53)
- ACVR1B (activin A receptor type 1B)
- ALB (albumin)
- APC (APC regulator of Wnt signaling pathway)
- BMI1 (BMI1 proto-oncogene, polycomb ring finger)
- BRCA2 (BRCA2 DNA repair associated)
- CDKN1B (cyclin dependent kinase inhibitor 1B)
- CDKN2A (cyclin dependent kinase inhibitor 2A)
- CEACAM5 (CEA cell adhesion molecule 5)
- CEACAM3 (CEA cell adhesion molecule 3)
- CEACAM7 (CEA cell adhesion molecule 7)
- CLDN4 (claudin 4)
- CTNNB1 (catenin beta 1)
- DCC (DCC netrin 1 receptor)
- DMBT1 (deleted in malignant brain tumors 1)
- DUSP6 (dual specificity phosphatase 6)
- ERBB2 (erb-b2 receptor tyrosine kinase 2)
- FUT8 (fucosyltransferase 8)
- HTC2 (hypertrichosis 2 (generalized, congenital))
- IL1B (interleukin 1 beta)
- PDX1 (pancreatic and duodenal homeobox 1)
- LEP (leptin)
- EPCAM (epithelial cell adhesion molecule)
- SMAD1 (SMAD family member 1)
- MLH1 (mutL homolog 1)
- MSX2 (msh homeobox 2)
- MUC2 (mucin 2, oligomeric mucus/gel-forming)
- MUC4 (mucin 4, cell surface associated)
- NOTCH4 (notch receptor 4)
- PIK3CB (phosphatidylinositol-4,5-bisphosphate 3-kinase catalytic subunit beta)
- PIK3CD (phosphatidylinositol-4,5-bisphosphate 3-kinase catalytic subunit delta)
- PIK3CG (phosphatidylinositol-4,5-bisphosphate 3-kinase catalytic subunit gamma)
- PSG2 (pregnancy specific beta-1-glycoprotein 2)
- PTEN (phosphatase and tensin homolog)
- RET (ret proto-oncogene)
- S100A2 (S100 calcium binding protein A2)
- S100A4 (S100 calcium binding protein A4)
- SCT (secretin)
- SFRP1 (secreted frizzled related protein 1)
- SLC2A1 (solute carrier family 2 member 1)
- SMARCA1 (SNF2 related chromatin remodeling ATPase 1)
- SMARCA4 (SWI/SNF related BAF chromatin remodeling complex subunit ATPase 4)
- SPP1 (secreted phosphoprotein 1)
- STK11 (serine/threonine kinase 11)
- TGM2 (transglutaminase 2)
- VIM (vimentin)
- LEPQTL1 (Leptin, serum levels of)
- MIA (MIA SH3 domain containing)
- LMO4 (LIM domain only 4)
- AIP (AHR interacting HSP90 co-chaperone)
- AGR2 (anterior gradient 2, protein disulphide isomerase family member)
- POSTN (periostin)
- LILRB1 (leukocyte immunoglobulin like receptor B1)
- HHLA2 (HHLA2 member of B7 family)
- SMUG1 (single-strand-selective monofunctional uracil-DNA glycosylase 1)
- WWOX (WW domain containing oxidoreductase)
- MUC13 (mucin 13, cell surface associated)
- MEPE (matrix extracellular phosphoglycoprotein)
- MRTFA (myocardin related transcription factor A)
- REG4 (regenerating family member 4)
- PTF1A (pancreas associated transcription factor 1a)
- MIR196A1 (microRNA 196a-1)
- MIR34A (microRNA 34a)
- MIR93 (microRNA 93)
- MIR193B (microRNA 193b)
- MIR181D (microRNA 181d)
- MIR483 (microRNA 483)
- H3P10 (H3 histone pseudogene 10)
